Organism: Schizosaccharomyces pombe
Source: Gene Ontology annotations
Aspect: molecular function
Evidence codes: IEA electronic annotation; ISO sequence orthology

Genes annotated directly (1):
- fas1 (fatty acid synthase beta subunit Fas1): enables, IEA; ISO

GO term: enoyl-[acyl-carrier-protein] reductase (NADH) activity
Catalysis of the reaction: a 2,3-saturated acyl-[ACP] + NAD+ = a (2E)-enoyl-[ACP] + H+ + NADH.
Identifier: GO:0004318
Parent terms: is a enoyl-[acyl-carrier-protein] reductase [NAD(P)H] activity
